# Runx1 (RUNX family transcription factor 1)

Organism: Rattus norvegicus
Source: TFLink, small- and large-scale evidence

Targets (1):
- Fn1 (fibronectin 1)
